Gene set: chromosome aberrations; dna damage
Species: Homo sapiens
Database: Harmonizome dataset GAD Gene-Disease Associations
Description: disease cluster belonging to disease group other (Genetic Association Database)
Set type: disease
Association: gene-disease associations curated from genetic association studies
Measurement: genetic association by data aggregation from genome-wide association and other genetic association studies

Genes (23):
- NBN (nibrin)
- EPHX1 (epoxide hydrolase 1)
- SLC46A1 (solute carrier family 46 member 1)
- GSTT1 (glutathione S-transferase theta 1)
- TP53 (tumor protein p53)
- XRCC1 (X-ray repair cross complementing 1)
- MTR (5-methyltetrahydrofolate-homocysteine methyltransferase)
- GSTP1 (glutathione S-transferase pi 1)
- NAT2 (N-acetyltransferase 2)
- RFC1 (replication factor C subunit 1)
- CCND1 (cyclin D1)
- FPGS (folylpolyglutamate synthase)
- XPC (XPC complex subunit, DNA damage recognition and repair factor)
- GGH (gamma-glutamyl hydrolase)
- CDKN1A (cyclin dependent kinase inhibitor 1A)
- XPA (XPA, DNA damage recognition and repair factor)
- ERCC2 (ERCC excision repair 2, TFIIH core complex helicase subunit)
- MTHFR (methylenetetrahydrofolate reductase)
- GSTM1 (glutathione S-transferase mu 1)
- XRCC3 (X-ray repair cross complementing 3)
- NAT1 (N-acetyltransferase 1)
- ERCC5 (ERCC excision repair 5, endonuclease)
- FOLH1 (folate hydrolase 1)
